microRNA set: response to reactive oxygen species
Species: Homo sapiens
Database: miEAA, miRPathDB GO Biological process mature

microRNAs (55):
hsa-let-7c-5p, hsa-miR-1-3p, hsa-miR-1179, hsa-miR-125a-5p, hsa-miR-125b-5p, hsa-miR-126-3p, hsa-miR-130a-3p, hsa-miR-132-3p, hsa-miR-133a-3p, hsa-miR-133b, hsa-miR-135a-5p, hsa-miR-138-5p, hsa-miR-140-5p, hsa-miR-143-3p, hsa-miR-145-5p, hsa-miR-146a-5p, hsa-miR-153-3p, hsa-miR-155-5p, hsa-miR-185-5p, hsa-miR-196b-5p, hsa-miR-199a-3p, hsa-miR-199a-5p, hsa-miR-200a-3p, hsa-miR-200b-3p, hsa-miR-200c-3p,
hsa-miR-203a-3p, hsa-miR-206, hsa-miR-21-5p, hsa-miR-22-3p, hsa-miR-221-3p, hsa-miR-223-3p, hsa-miR-23a-3p, hsa-miR-23b-3p, hsa-miR-26a-5p, hsa-miR-26b-5p, hsa-miR-27a-3p, hsa-miR-27b-3p, hsa-miR-29a-3p, hsa-miR-29b-3p, hsa-miR-29c-3p, hsa-miR-30a-5p, hsa-miR-30c-5p, hsa-miR-33a-5p, hsa-miR-33b-5p, hsa-miR-34a-5p, hsa-miR-34c-5p, hsa-miR-425-5p, hsa-miR-429, hsa-miR-449a, hsa-miR-451a,
hsa-miR-4678, hsa-miR-494-3p, hsa-miR-9-5p, hsa-miR-92a-1-5p, hsa-miR-935
